# SV hotspot

Organism: Homo sapiens
Source: Enrichr library Enrichr Users Contributed Lists 2020
Set type: gene lists contributed by users
Resource: https://maayanlab.cloud/Enrichr

Genes (589):
ABCC1 ACACA ACAP2 ACOT11 ACSM2A ACSM2B ACTR3B ADAM5 ADAMTS17 ADARB2 ADRA2A AGMO AHR AHRR AKAP13 AKR1C1 AKR1C2 AKR1C3 AKR1C4 ALG10 ALG10B ALOX12 ANKLE2 ANKRD11 ANKRD7
ANXA10 AP2A2 ARL4A ARL6IP6 ASMT ATAD3A ATAD3B ATAD3C ATF7IP2 ATP2C2 ATP9B B4GALNT3 B4GALT5 BCAS2 BCHE BIRC6 BMPER BORCS5 BRINP3 BTBD17 BTNL9 BUD13 CADPS CAMK1D CARHSP1
CAV3 CBLN2 CBX3 CCBE1 CCDC171 CCDC179 CCL24 CD180 CD200R1 CD200R1L CDCA2 CDH12 CDH18 CDH4 CDH7 CDK11A CDK11B CEACAM1 CEACAM21 CEACAM5 CEACAM6 CEACAM7 CEP85L CERS4 CFAP46
CFAP61 CHD6 CHFR CHL1 CHMP1B CLASP1 CLCA4 CLEC14A CLEC3A CLN8 CLPP CMYA5 CNTN4 CNTN6 CNTNAP2 CNTNAP4 CNTNAP5 COL22A1 COL26A1 COL28A1 COLEC12 COMMD10 CREBBP CRISPLD2 CRX
CSH1 CSH2 CSHL1 CSMD1 CST7 CYP2C18 CYP4X1 DAD1 DAPL1 DCAF12 DDX10 DDX18 DECR2 DEFA5 DENND4C DGKB DHRS4 DHRS4L1 DHRS4L2 DHX35 DLG2 DMRT2 DMRTA1 DNAJB6 DOCK5
DOCK8 DPP6 DRD4 DSEL DUSP22 DYNC2H1 DYNLRB2 EDARADD EEF2KMT EID3 EIF4H ELFN1 ELP6 EMB EPHA3 EPHA4 ERBB4 ERRFI1 EXOC2 EXOC3 FAM149A FAM170A FAM174A FAM86B1 FAM86B2
FANCA FAT1 FAT3 FBP2 FBXO15 FBXO25 FGF1 FGL1 FLT3 FLYWCH1 FMN2 FOXJ2 FOXK1 FOXQ1 FSCB FSHR FUNDC1 FUNDC2 GABRG2 GALR1 GAS1 GAS6 GCSH GDF3 GEMIN4
GFPT2 GGNBP1 GH1 GH2 GHR GJA3 GLDC GLI2 GLT1D1 GNAQ GNG13 GNPDA2 GP6 GPC6 GPR141 GRID2 GRIN2A GSTA1 GSTA2 GSTA3 GSTA5 GTSF1L GYPA GYPB GYPE
HAVCR1 HBB HBD HBQ1 HCN1 HIP1 HLA-DQB1 HLA-DQB2 HNRNPH3 HS3ST1 HS3ST5 HS6ST1 HSD17B13 HTR1F IFNA1 IFNA10 IFNA13 IFNA14 IFNA16 IFNA17 IFNA2 IFNA21 IFNA4 IFNA5 IFNA6
IFNA7 IFNA8 IGF2BP2 IGLL1 IGLL5 IL3RA IMMP2L IMPG1 INCENP IPO11 IQCJ-SCHIP1 ITFG1 ITGA8 ITM2A IZUMO3 KANK1 KCNG2 KCNG4 KCNJ3 KDM4C KIAA1549L KIF26B KNG1 KRTAP4-11 LAMA1
LAMA2 LARP4B LCORL LINGO2 LMBRD1 LRCH3 LRFN5 LRIG3 LRRC61 LRRIQ4 LRRN1 LRRN3 LUZP2 MACF1 MAP7 MAPK6 MARK3 MAST2 MB21D2 MBL2 MCTP2 ME3 MED15 MEI4 METRNL
MFHAS1 MIR211 MIR383 MIR876 MISP MKRN1 MKRN4P MMP16 MNS1 MOAP1 MPHOSPH8 MRPL3 MRPL57 MRPS30 MSR1 MT1X MT2A MYL12A MYL12B MYO10 NCAPG2 NCK2 NCOR2 NEIL3 NEK10
NELL1 NFAM1 NFATC1 NFE2L3 NIPA2 NKX6-2 NMBR NOB1 NOP53 NOS2 NPBWR1 NPY NUDT12 NUP153 NXN NXPH1 OLFM5P OPCML OR10G3 OR1F1 OR1F2P OR2L2 OR2L3 OR2L5 OR2L8
OR2T6 OR2V1 OR4A47 OR4A4P OR4A5 OR4A8 OR4C16 OR4C46 OR51Q1 OR52B4 OR52M1 OR52N2 OR5P3 OSBP2 OSTN OTOP1 OTUD7A OXT P4HA3 PACRG PANK2 PANX1 PARVA PAUPAR PCDHB7
PCMTD2 PCSK6 PDGFC PDIA2 PDLIM3 PDZD2 PFKP PGPEP1L PHF14 PIK3C3 PKN2 PLCXD3 PLIN2 PLIN3 PMFBP1 PPP2R3B PRDM7 PRDM9 PRMT6 PRR16 PRRC2B PRSS1 PRSS2 PRSS3 PRSS3P2
PSG1 PSG3 PSG4 PSG6 PSG7 PSG8 PSG9 PSMD12 PSPC1 PSTPIP2 PTCHD3 PTPRG PTPRJ PTPRN2 PTPRQ PWWP2A PYGB RAB7A RADIL RAF1 RAI14 RAP1GAP2 RAPGEF5 RASA3 RBFOX1
RBM47 REST RFLNA RGMA RGS18 RNF144B ROBO2 RPL35A RPRM RPS6 RUBCN S100A7 S100A7A S100A7P3 SALL3 SCGB1A1 SDK1 SEC61A2 SERINC5 SERPINB11 SERPINB2 SERTAD3 SETMAR SFSWAP SGCZ
SGMS1 SIRAL2 SIRPD SIX2 SLC15A4 SLC16A7 SLC1A1 SLC22A2 SLC25A18 SLC35F2 SLC6A15 SLC7A2 SLC9A8 SLCO1B1 SLCO1B3 SLCO1B7 SLCO4C1 SLITRK1 SMCHD1 SMYD3 SNAI2 SNURF SPAG16 SPATA18 SPIN4
SPNS3 SPRY2 SRPK2 STAC STX8 SUCLG2 SUGCT SUN1 SYT10 SYT16 TANC1 TAS2R19 TAS2R20 TAS2R30 TAS2R31 TAS2R33 TAS2R36 TAS2R43 TAS2R45 TAS2R46 TAS2R50 TATDN2 TBX22 TDRP TEAD4
TECR TERB2 TEX26 TGM3 THOC1 THOC5 TIMD4 TM2D3 TMEM120A TMEM120B TMEM254 TMEM44 TMPRSS7 TMX3 TNKS TOP3B TPH1 TPO TRAF3 TRAM1L1 TRAT1 TRIB1 TRIB3 TRIM32 TRIM34
TRIM43 TRIM43B TRIM49 TRIM49B TRIM49C TRIM49D1 TRIM49D2 TRIM51 TRIM51G TRIM64 TRIM64B TRIM64C TRIM77 TRIML1 TRIP12 TRPC2 TRPM3 TRPV3 TSN TSPAN4 TSPO TTC1 TTC39B TTLL2 TUBA1C
TUBA3C TUBA3D TUSC1 TXNDC11 TYMS TYRP1 TYW2 UBQLN2 UGT2B10 UGT2B11 UGT2B15 UGT2B17 UGT2B28 UGT2B4 UGT2B7 UNC93A UPK3A USP14 USP42 USP7 UXS1 VGLL4 VIPR2 VPREB1 VPS13B
VPS53 VRK2 VSTM2A VWA3A VWDE WDR1 WDR89 WNK1 WWOX YTHDC2 ZMYM5 ZMYND11 ZNF117 ZNF268 ZNF280B ZNF354A ZNF484 ZNF486 ZNF490 ZNF506 ZNF518B ZNF595 ZNF670 ZNF679 ZNF708
ZNF716 ZNF718 ZNF722 ZNF726 ZNF728 ZNF732 ZNF735 ZNF839 ZNF878 ZNF880 ZNF90 ZSCAN10 ZSCAN2 ZWINT
